# Neuroendocrine tumors

Organism: Homo sapiens
Source: Enrichr library PheWeb 2019
Set type: genes mapped to variants associated with a trait
Resource: http://pheweb.sph.umich.edu/

Genes (18):
GRIN2B, EEF1E1, GFRA2, SLC30A10, AFAP1L1, MNAT1, PTCHD4, IRS2, IMMP2L, SLITRK6, PLXNA2, MSL3, CDH4, LRMDA, ANKRD7, TMEM117, RANBP2, RNLS
